# osteomyelitis

Organism: Danio rerio
Source: Alliance of Genome Resources disease annotations
Evidence codes: IEA electronic annotation

A bone inflammation disease that has material basis in infection located in bone or located in bone marrow.

Associated genes (5):
- mhc2dcb (major histocompatibility complex class II DCB gene): implicated via orthology, IEA based on HLA-DQB1 (Hsa)
- mhc2dab (major histocompatibility complex class II DAB gene): implicated via orthology, IEA based on HLA-DQB1 (Hsa)
- mhc2dgb (major histocompatibility complex class II DGB gene): implicated via orthology, IEA based on HLA-DQB1 (Hsa)
- mhc2dbb (major histocompatibility complex class II DBB gene): implicated via orthology, IEA based on HLA-DQB1 (Hsa)
- mhc2d8.45b1 (major histocompatibility complex class II d8.45b1): implicated via orthology, IEA based on HLA-DQB1 (Hsa)

Further genes annotated to more specific terms (12):
apcs, crp3, crp4, crp5, crp6, crp7, il1fma, lpin2, pstpip2, rela, tlr2, tlr4ba

Identifier: DOID:1019
Synonyms: osteomyelitides
Parent terms: is a bacterial infectious disease; is a fungal infectious disease; is a bone inflammation disease; is a Inflammation; is a Infectious Bone Diseases
Child terms with annotated genes: mastoiditis (9); chronic recurrent multifocal osteomyelitis (3)
